Organism: Homo sapiens
Source: Harmonizome dataset WikiPathways Pathways 2024
Set type: pathway
Association: protein-pathway associations from curated pathways
Measurement: association by literature curation

Genes (21):
AKT1, AMOT, GNAQ, MAP2K1, MAP2K2, MAP2K3, MAP2K4, MAP2K5, MAP2K6, MAP2K7, MAPK1, MAPK3, MTOR, NFKB1, PDK1, PIK3CA, RAC1, RAF1, RHOA, TRIO, YAP1

Gene set: GNAQ pathways in port wine stain
Link: https://www.wikipathways.org/pathways/WP5437.html
